# LIN54 (lin-54 DREAM MuvB core complex component)

Organism: Homo sapiens
Source: ChEA3 tissue library, breast
Content: genes co-expressed with the factor in samples of this tissue

Co-expressed genes (300):
MPHOSPH9, BLM, SENP1, BRCA2, DNA2, PLK4, POLQ, PARPBP, GINS1, ZNF367, TBC1D31, RAD54B, SGO1, FANCM, STIL, TMPO, KNL1, NEDD1, SUV39H2, BARD1, ALG10, HAT1, FANCD2, CENPI, TOPBP1,
WDHD1, RFC3, CEP20, RBL1, USP37, HNRNPLL, MASTL, ASF1A, DBF4, G2E3, E2F8, TTK, VMA21, GTF2A1, KIF11, PPAT, WDR76, PHTF1, BLOC1S5, MOB1A, RPAP3, NEIL3, MSH6, PANK1, ZNF280C,
KIF14, PRIM2, GSTCD, C3orf38, TMX1, SKA3, ARHGAP11A, FIGNL1, NBN, CPSF2, MSH2, ERCC6L, ATF1, TTF2, GAS2L3, STYX, ZNF695, PRIM1, TDP1, KLHL11, DCUN1D1, MATR3, CENPN, STX17, ECT2,
ZNF510, GNAI3, KIF15, LIN7C, ERCC6L2, KIF23, SKA2, NUDT21, CIP2A, CTDSPL2, SBNO1, RNF138, PDS5A, KIF18A, ZDHHC20, ESCO2, KLHL8, NUP50, LZIC, ZNF286A, EIF4E, MAD2L1, BRCA1, ATAD2, EXOC6,
PPP4R2, NEK4, KIAA1586, IDE, VRK1, MIER3, CENPK, NUP107, PPP6R3, RO60, NUCKS1, ARMC8, AUNIP, FBXO5, SET, DCK, SRBD1, ZNF887P, SGO2, DEPDC1B, TTC5, AURKA, SMC2, SOCS4, ZNF148,
MTBP, CEP78, ZBTB35, STAG1, HSPA14, SLF1, PRC1, CKAP2, DLGAP5, FAM171B, SPAST, FANCI, CREB1, HASPIN, SP4, LRRC58, ZZZ3, NUP54, SIX4, BUB1B, XPO4, NUP35, CCNA2, ZNF484, CENPO,
PDIK1L, NUP153, ARPP19, H2AC8, RC3H2, SRFBP1, MCUR1, ARL5B, NRAS, SP3, GMPS, CDYL, PCGF6, MCM4, NCAPH, CDC7, ZNF718, MCU, DDX20, CAND1, DHX9, KIF20B, ZNF778, TICRR, OTUD6B,
H2BC7, CCDC117, CSTF1, DEPDC1, PHTF2, TFAM, ANKRD18EP, NUP155, SLC25A15, RFWD3, CBX5, DCP2, ZFP1, PWWP2A, ACBD5, MCM2, NDUFS1, COPS4, ZBED6, C4orf46, NANP, TRA2B, POLE3, ZNF624, PRELID3B,
HELLS, GTF2E1, RAB33B, GEN1, NCBP1, SASS6, HLTF, LYSMD3, RAD18, XRCC5, LMNB1, MCM6, POLA1, AGTPBP1, BRIP1, ATE1, OSGIN2, CENPU, TMED8, ARID2, ZBTB2, AFG2A, LARP4, RNGTT, TMOD3,
BORA, XPO1, NXT2, STRN3, H2BC6, ATAD2B, C5orf22, MIS18BP1, WDR43, RAD51AP1, NOL11, DCLRE1A, C18orf54, CCNE2, IPO11, GDAP2, TADA1, ZNF564, ZNF724, CTCF, BUB1, ZNF28, ATF2, RLIM, BRI3BP,
CCSAP, NCAPG2, CHCHD3, ZMYM1, H2AC14, NPAT, TIPIN, NUP205, ZNF845, RMI1, DTL, RACGAP1, DDX6, H2BC9, RCHY1, VTA1, GNA13, CEP57L1, C2orf69, TOP2A, DDIAS, DCAF13, WAPL, ORC1, GPD2,
HNRNPR, NUSAP1, CCDC138, BLTP3B, CDK1, POLD3, USP6NL, HJURP, ZYG11A, ZNF184, NIF3L1, MOB4, CKAP5, NUDCD1, MRS2, THUMPD3, CSE1L, ZBTB11, USP46, HNRNPC, ZNF816, NUP160, CAPZA1, ZBTB14, PHACTR2
